Organism: Homo sapiens
Source: Harmonizome dataset CTD Gene-Chemical Interactions
Set type: chemical
Association: gene-chemical associations by manual literature curation
Measurement: association by literature curation

Genes (11):
AKT1 CASP8 IL6 MAPK1 MAPK14 MAPK3 MCL1 PARP1 STAT3 VEGFA XIAP

Set: CPS 49
Link: http://ctdbase.org/detail.go?type=chem&acc=C494622
